# SP1 (Sp1 transcription factor) (part 7 of 9)

Organism: Homo sapiens
Source: GTRD 20.06
Method: at least one ChIP-seq meta-cluster of the factor in the promoter, -1000 to +100 bp from the transcription start site

Bound genes, continued:
ZAR1L MIR3147 RCOR2 ENSG00000260093 PEMT DSP ENSG00000237682 TTL AC008525.2 CRYZL2P PEX39 GRWD1 CR936218.1 LINC01108 ANKMY2 EPOR AC093732.1 UNC79 KLF6 LRP11 TLE1-DT RXRA RNA5SP190 SLC41A3 BUD13
GALK1 CMTM8 ENSG00000225194 FXYD1 ENSG00000224277 SNAPC5 S100A1 TP73 POFUT2 AC231533.1 AC018766.1 TRPV2 ABHD14B RNA5SP288 ENSG00000278513 AC010336.1 RN7SL45P LINC02901 PECR ARAF NFYB TMED8 CCNA1 AC092067.1 MTRFR
AMN BICRA MSANTD1 MIER3 PLCXD2 AL035701.1 HJURP SCAMP5 CXXC1 LINC00189 NIPSNAP3B CPNE7 BRF1 CCDC14 COA6-AS1 MIR135B ENSG00000257545 HTT FTX ETV2 HNRNPC AC015849.2 WDR11-DT AC016700.3 ENSG00000273485
MRFAP1 SNAPC3 ENSG00000223595 ENSG00000272619 TMEM64 MIR27A FGGY MSI1 DRC12 MAP1B ALPP CDKN3 H1-0 NFKBID APPL2 TTC39A FAM3C BUD23 ENSG00000253549 HPN NCR3 RNU2-17P ENSG00000253364 STUM AC078846.1
RPAP2 ENSG00000282278 LOC100129215 EVI5L LCMT2 CDH11 LRRC41 ZMIZ1 MIR302A ENSG00000223797 ENSG00000220666 ENSG00000230005 LOC100288001 ENSG00000224448 GJA8 LINC02848 CRMP1 HNRNPDL GPLD1 ZBED3 AC011731.1 PEX12 KRCC1 ENSG00000243583 PHKA1
ENSG00000250727 BCCIP CRISPLD2 PAQR5 KLHL29 ENSG00000264443 ENSG00000271149 HHIPL1 USPL1 ENSG00000253553 TNRC6C-AS1 ANKRD30A MAPKAPK3 TMEM108 ENSG00000225169 ENSG00000280265 ENSG00000225580 OTUD6A KISS1R KLRC2 KLC2 SLC2A6 ARAP2 RLIM ARMCX5
ENSG00000249116 AC079834.2 SYPL2 PLS1 CDC20-DT MKI67 ENSG00000239453 PHB2 LINC01257 RPS20P28 NEGR1 LOC100420930 ENSG00000267532 FZD4-DT GAA CXCL1 ENSG00000272741 ZNF787 C19orf73 ENSG00000277524 SNORA33 BTD ENSG00000228986 AC090983.1 ITGB1-DT
AL035404.2 RN7SL144P RNA5SP357 HIC2 ENSG00000256594 ENSG00000270666 CFAP210 GRIN3B ABCC1 ENSG00000248685 ZNF700 LINC02897 ENSG00000255144 TMEM185B DERL1 KCNJ5-AS1 LOC101930028 LINC00857 CIMAP2 ENSG00000233672 MAGEA4 C8orf82 CFD SOCS5P3 ENSG00000234509
SFXN4 CFAP65 ISG20L2 RNH1 TFEB ENSG00000282912 TMEM63A AP001267.2 GIPC2 HOXB-AS3 SERTM1 CYP4F2 NOVA1 Z95114.4 MYOM2 NKAPD1 EPB41L5 AKAP8 EBF4 AFG3L2 BSN-DT CYTOR ENSG00000266933 LACTB OBSCN-AS1
ENSG00000267375 TFE3 LPCAT2 ACTR3C RPLP0 PRKAR2B VAT1 ADH4 BIRC7 LOC124900324 ACTN3 BNC1 NDUFAF2 CEP68 AC026471.1 DOK2 ENSG00000279117 BANCR FANCD2OS COXFA4L2 ZC3H18 AC091979.2 SPAG4 ENSG00000279660 LITAF
LRTM2 CDIN1 TEX261 DMRTA2 PNMA1 MIR3161 PCDHGA6 TRMT10B TMC8 UBR2 RPL3 TRIO AC092069.1 CROCCP3 TAF5 MIR138-1 THEM4 NUDT3 GSTA4 ACSF3 ENSG00000260173 MAMDC2 TBC1D22B ENSG00000241946 ENSG00000124593
MIR4488 MRPL58 ENSG00000176654 RHBDL3 ACTR1A KPTN SNORA3A ARL5A AC135782.2 AC109347.2 KGD4 CMIP SYNGR4 GDAP2 RAI14 TYMS AGFG1 AC073655.1 CORO1B EXOSC10 HOXC11 TARBP1 GATA3-AS1 TMEM205 SFTA2
RNU6-1149P TBC1D5 SCN4A ABHD14A DIAPH1-AS1 AL160408.4 RHOT1P1 PYY RBM14-RBM4 BRD9P1 ZNF34 RN7SL204P TMEM266-AS1 LDHA ENSG00000278962 ENSG00000279962 ENSG00000279716 SLC25A53 ENSG00000241439 ENSG00000280270 ENSG00000280247 ENSG00000260776 AATBC EGF ANKRD46
ELFN1 ENSG00000241318 PDIA6 SCN5A TMEM237 RHBDD2 KAT7 ENSG00000232599 GARNL3 ZNF584 CDCA4 LINC00222 CRYZL1 HABP2 ENSG00000266865 RPS23P8 GLS ENSG00000230273 LOC107985532 NEDD9 RGS11 ISY1 RAPH1 SSH3 AC090358.1
USP19 HEATR4 ENSG00000232903 CSRNP2 GLYATL1-AS1 MIR4309 LARS2 SLCO3A1 ADH5 LINC02764 VCF1 ENSG00000257818 TACC3 PKN1 CLDN16 TOMM34 TRIP12 ENSG00000273720 GBA1 GPR75 MED20 SLC16A4 MIR4645 ENSG00000224680 CABIN1
GTF3C2-AS2 C22orf39 IGF2BP1 AC004466.2 PDP2 ENSG00000246596 SMIM24 EID3 SPEG GPRC5C ENSG00000283142 ENSG00000265934 ASCL1 AKR1E2 SKIL HSD17B2 PER1 LOC158434 NAXD-AS1 GLCCI1 GAREM1 NCR1 ZNF592 AGBL2 CAMSAP2
ZBED8L AC108865.1 PIGC ZNF383 ASXL1 ENSG00000239911 KIF11 PROK2 C2CD3 SGMS1 TSPAN13 ENSG00000259121 AARS1 CHCHD5 ENSG00000258197 ITGAM PCOLCE2 FAM168B GLYR1 ZBED8 MIR9-1 C11orf58 SCGB2B2 ARL10 LINC00336
GFRA1 ARHGEF26-AS1 CLK3 SLC4A8-AS1 ENSG00000215146 ASB7 CAV2 SIGMAR1 LOC124904795 MRAP2 MIR6752 ENSG00000163602 CDC26 VWA8 MISP ZNF674-AS1 CTSB E2F3 OR7E23P CIRBP-AS1 PPP2R1B CASD1 ENSG00000249006 DSE TMEM150B
ENSG00000237263 ENSG00000280683 CACYBP NUDT8 NECTIN4 TM7SF2 DYRK3 ENSG00000279444 NSUN6 RPL32P27 ECE1 ICE2 TAF7 TAPT1-AS1 ENSG00000235415 AREL1 NCBP2-AS1 AL049796.1 RPS24 ZNRF3-AS1 TSNAXIP1 RRP36 LINC02138 USP22 TMEM198B
ENSG00000186493 BST2 SOST NEIL2 FBXL5 MIR193BHG KIF7 XXYLT1-AS1 EPM2A AC018685.1 TIGD3 ANKHD1-DT MRM2 AC108134.3 DENND1C IKZF5 AC004241.4 MIR3183 ZNF649 NOX4P1 AC126773.6 MACIR RAB29 RYK ENSG00000224887
LIN7C ZBTB39 MAK16 MMP26 DYRK4 RNU1-1 DDX52 AKT3 ENSG00000271222 TMEM41B ENSG00000253819 SLC22A20P MID1 STAT5B LOC107986400 KIAA0319 TXNRD2 ENSG00000230185 CLDN9 ESR1 ENSG00000203441 FMN2 C18orf32 BFSP2 TMEM213
SLC52A2 AC005906.2 ENSG00000245059 ZNF467 DDX11-AS1 ENSG00000233347 ENSG00000237323 SFTPB AC020928.2 JMJD6 ITIH5 VANGL1 VPS26BP1 OR7E47P NOS2P1 MT1H PHOSPHO1 ENSG00000228998 RPL17P30 DDIT4-AS1 STK24 OSGEPL1-AS1 S1PR5 PPAT AGO3
NUCKS1 ENSG00000251107 CPSF4L AP004550.1 FLVCR1 CIAO1 ENSG00000215165 GAS2L2 CPLANE1 ENSG00000277830 NFKB1 LARP1BP2 CISTR TET3 SNAP25 LOC100533852 ITGAL GFUS TWF1 PRRC2A ZNF737 ENSG00000224679 KMT5A DLG2 ENSG00000273154
ENSG00000224220 LINC00494 SLC22A10 PLEKHG5 RFPL2 WNK4 PBX2 CCNA2 RPL18AP2 IER5L ENSG00000228839 QTMAN MIR99AHG VRK2 PDE8B RBM23 GCAT DDHD2 ENSG00000273047 HOXC-AS1 SDCCAG8 SHISA6 SHFL MIR4458HG ZDHHC24
TMEM215 TRGV5P ENSG00000105889 RNU6-952P LINC02175 SLF1 TCAIM POU2F3 SLC35F2 LINC03016 ENSG00000215237 MCM3AP-AS1 TGFBR2 PLCB3 ENSG00000204429 LINC02961 SON MIR3646 IGLV3-9 FMR1NB AHR ZFYVE28 EXOC3L2 SLITRK3 LINC01392
ZMIZ2 AC126763.1 ASF1A TRMT1 ENSG00000182912 SNORD14E ENSG00000235822 LINC01726 RIDAP1 ENSG00000273331 ENSG00000257402 LOC100421330 MIR126 THBS1 CIMAP3 MIR6504 AL731577.1 SCUBE2 SNCA LOC101928796 USB1 ENSG00000222439 PGRMC1 CPT2 MTND3P17
AC106745.1 CRPPA ANKLE1 LRP5L ERICH6-AS1 SLC2A13 ENSG00000250538 AC080038.2 NME7 RN7SL32P CERK LOC124903567 C9orf78 ABCA10 AC007527.1 AJM1 CD83 DVL1 HRH2 CDKL3 AP001107.5 CCDC88A ENSG00000224459 LINC01750 MPHOSPH10
RAPGEFL1 KCNJ2 ENSG00000232046 KLLN OR1AB1P GSDMC GPR176 CBR3 PORCN-DT AP2A1 ZNRF2 ST8SIA5 SERPINC1 LINC01143 ENSG00000258982 DBIL5P LRRC14 CUL1 MALSU1 ENSG00000271949 NRAV AL662884.1 ZNF740 LINC01336 PACC1
NECAP1 GNL3L AC012615.4 AC007950.2 DPEP3 MIIP ENSG00000227288 ENSG00000225864 CLIP2 STK10 ENSG00000249741 SAMTOR ENSG00000230953 ENSG00000269145 LONRF3 KLF13 SRI PRKD3-DT ENSG00000255730 RNU6-163P RHOD AC068987.2 PHLDB3 PPL ENSG00000256633
TESMIN ENSG00000229155 DLGAP2-AS1 PERM1 CLEC4OP ENSG00000257725 MID1IP1 AC125613.1 BAZ2A FAM107A AKAP7 STRADA DNAJC25 ENSG00000253120 GSDMA RPL32P3 ENSG00000230021 IFNL1 DGUOK-AS1 DRC4 OAS2 ZNF692 DCTN5 RB1-DT SLC38A3
AC008539.1 C6orf52 ENSG00000268133 YTHDF3 ZNF155 ENSG00000278945 BFAR INTS8 TRBJ2-2 CISD3 EPIST AC009950.1 ENSG00000118990 STK38L ENSG00000242337 LINC01435 MANF MPZL1 TIE1 CTDSP2 ENSG00000263082 PRIM1 ENSG00000229068 ENSG00000253695 HSDL1
IRGQ C8orf76 PRR22 ENSG00000177738 ENSG00000233038 ENSG00000252410 HIBCH ELMOD3 ZNF394 ZNF502 RN7SL253P LRRTM1 MIR3194 MTMR9 DPP7 AC027277.1 MEDAG KMT5C RNU6ATAC41P ENSG00000278020 CNTN4 TSPAN12 KLK6 LOC105371757 HAL
STX6 ENSG00000278915 LINC00668 FXYD3 ENSG00000225857 RPS4XP1 PIH1D2 ADAMTS17 CCDC7 ENSG00000271943 AC022613.2 HEXA DPF2 GLUD2 FDPSP4 KAT6B ZKSCAN7 ENSG00000254601 PSMD9 SLC35G1 EPB41 SDHA PROCR S100B GLT8D1
Z82214.1 KCTD5 MPG MIR4539 FOXI2 BBC3 HYLS1 CYP2D6 RBM28 CR1L ALKBH1 ENSG00000243686 INKA1 ENSG00000204060 AP001178.1 DNM1L MTAP TARID LZTS1 HSF2BP RNVU1-15 NIPSNAP3A B3GALT5 IL10 USP28
LRRC75B AC005332.1 LINC00642 DPYSL2 ZBED5 ITLN2 CEACAM21 HAS3 CCDC13-AS1 RAMP1 ORMDL3 AP006621.4 CFAP74 RAET1K ENSG00000225905 ENSG00000196295 ENSG00000263063 ZSWIM3 TPGS2 RLIMP2 MUL1 ELN-AS1 TBX21 AC113146.1 CXCL16
AC010745.4 AC245052.1 PRMT6 PIGF CHI3L2 CLRN3 ODF2-AS1 ELOB ENSG00000213247 ACLY ENSG00000283197 ENPP4 ENSG00000232406 ANKRD34A AC104184.1 ADORA2B VAT1L LENG1 ASB10 AQR THRAP3 NAB1P1 AL162274.1 AC092746.1 AP005131.6
RTKN COL21A1 ENSG00000252192 RFPL3 METTL2B C3P1 ENSG00000228288 MYO1B ARMC6 ENSG00000235816 AGBL5 CSF2 RNA5SP207 CHCHD2 FAM90A1 LOC101927269 SPRY3 MPZL3 POLR3DP1 GAREM2 GSEC CCDC9 LINC01089 AREG AC025262.1
HAAO LHCGR ANKRD36BP2 RNU7-1 APEX2 LRRC8C AL365356.4 LACTBL1 ANKS6 PKD1-AS1 ENSG00000220347 RSPH1-DT DENND11 FCER1G AC124057.1 ENSG00000237892 SELENOW ATP2B3 JAG2 TTC39C RGN SIX4 GSTO2 MIR6797 POU2AF1
BMPR1AP1 AL513304.1 SGPP2 ENSG00000272772 SLC35E2B LOC124907878 TRBV4-1 PHLDA2 LOC124902815 LOC124904535 CLN6 AC105935.1 AC025271.4 AC016396.2 ENSG00000235021 TRPM3 LOC102724178 MRPS9 TMTC1 TRAV13-2 AC074135.1 ENSG00000262633 CCDC190 ENSG00000176124 RPP40
ZNF697 USP35 ENSG00000269921 ENSG00000261459 LOC101926907 GPR153 ENSG00000225770 MRPS21 LOC105369558 AP1B1P1 ENSG00000268750 MIR34AHG ENSG00000271284 GDI1 TSHR PDE4D-AS1 F5 PARP10 TOP1MT LOC101929998 EIF2B4 ENSG00000183674 ENSG00000229931 HIPK2 TSC22D1-AS1
FIRRM CRYBG3 TMEM14C PTP4A3 TANGO2 ENSG00000248795 ENSG00000215464 ADGRL1 PLA2R1 NT5C ZNF324 BHLHE40-AS1 JADE2 FLJ46284 ENSG00000279676 PHF1 PRR23E HERC5 GLG1 KLHDC9 RNPEP ENSG00000225880 LOC100287243 BHMT MIR455
ZNF888 LAMA1 ZBTB12 MIR3187 HCCS-DT RHEX CIDEA COG2 CHM PTAFR SMARCA5 ENSG00000267582 TMEM179 TMEM35A FAM151B ENSG00000260806 DSTNP2 UBTF OTOP2 ENSG00000237854 ACVR2A JAKMIP1-DT JDP2 AC002310.4 INPP5F
AC099524.1 KCNAB3 LOC283683 RNF113A OARD1 COL23A1 AP003900.1 OR10AE3P AC087388.1 FKBP4 TRCR1 C9orf72 PGAM1P11 CTDNEP1 ZNF559 ENSG00000236658 TPTEP1 ENSG00000281674 EMC9 SLC25A37 ENSG00000272139 OR7E14P ENSG00000249650 MMP21 AC084809.1
TRIM54 MIR345 FRRS1 ZFP42 CACNA1D TSC2 HTATSF1 TCERG1 MPST ENSG00000278965 ENSG00000227660 ENSG00000237169 CDKN2A SNORD3J TUBB8P8 IGHD1-14 ENSG00000277878 PLSCR1 TOPAZ1 RAB33A AC073283.2 F2RL1 TMEM170A PIP5KL1 RAI1
HDIP1 WDR13 ENSG00000224092 TMPRSS5 DDX11L5 ATPAF1 TMEM234 SPMIP4 CREM AC004461.2 SNTA1 CDK15 ALDH18A1 LMCD1 MIR661 LINC00839 QTMAN-AS1 STAB1 TTYH3 ENSG00000250202 CHRNA2 ENSG00000224167 RRM2 RNU7-50P GJD4-AS1
ENSG00000280287 RN7SL244P GATB EFEMP1 GGA1 FBN2 LRP8 RPS21-DT MYBPH HSPA5 AL109945.1 PRDM11 ENSG00000185168 ENSG00000245910 MRGPRG FAM222A-AS1 STAG1-DT PPIC MSI2-AS1 ENSG00000224637 AC006449.2 RNA5SP410 CMTM6 CHD1 RSPH10B
HAPSTR2 THAP5 ENSG00000223749 PSME4 PMP22 NPTXR RIPK1 SUPT4H1 TSLIG3C ENSG00000235278 PCBD2 NFILZ ST3GAL1 LOC124904890 RASGEF1C ENSG00000223117 CCR7 AK4 MIR146B RGP1 C14orf180 DZIP1 ADPRS LOC124900375 OSBPL8
POM121 FIBP ACTG2 AP5M1 H3P36 TMEM212 CFP NECTIN3 LTF DDX5 ENSG00000237234 ADAMTS15 COMMD3 IQCH CD37 PDE7B AL354892.2 IL11 PSMD2 GRN ENSG00000248375 THSD7A HECTD3 PCNX4 TFB1M
MOBP LINC02936 GLIPR1L1 CEP131 RNF166 PTPRS MVD ENSG00000227018 DPM2 EBF3 CDK9 TULP3 TRAPPC8 ZNF507 PAGR1 RBM24 CILP2 AL161645.1 ETFRF1 CLDN15 ENSG00000247228 AP1G1 FIZ1 MXI1 RPS2P4
XK EGR3 ENSG00000283663 LINC01229 SERPINA12 PDCL PACRG-AS2 ZC3H12A HYCC2 TOGARAM2 DPP8 MED24 ENTPD1 FOXI3 CLNK EPHA2 IFITM10 NUGGC NHLRC1 SETD4 XPNPEP2 SCDAL LINC01436 TRIM16 CDKN1B
LINC02280 CPNE5 LINC02985 PMPCB AP005432.2 AC011603.3 ENSG00000267827 ENSG00000267642 SP100 SLIRP-OT1 PTPRN CBX4 RPL26P4 ZIK1 ZNF337-AS1 LINC01149 SNW1 ENSG00000230124 AC117386.2 AC016735.1 SNORD51 SPACA3 ENSG00000229143 CISH NAT16
SLFN12 AC091736.1 SRRM1 SPEM1 DNASE1L1 XPOTP1 CDH4 DYNC2I1 DGKQ AC009148.1 FGD4 LINC02140 AC130324.2 IL9RP2 IL5RA LINC01770 FGF8 ENSG00000233975 MIR5094 ENSG00000274647 LINC00620 AC134682.1 UPF3B DACH2 TMEM147-AS1
OSMR C2orf72 BROX ENSG00000130703 ADAR NAB2 SLC6A4 ENSG00000229462 TSPAN33 ZFP64 CA14 ENSG00000174840 AC093010.2 NAPSA PRR5L CNOT10 ATXN7L3 LINC01260 AC003070.1 RNF213 RNF40 GPC5-AS1 ENSG00000280603 AL590438.1 IGSF9
MIR338 ZNF20 AL442125.2 AC092127.1 SENP7 ST8SIA2 ENSG00000177776 ENSG00000255050 SPX LINC01485 CFAP92 HBEGF DHCR7-DT ITGA5 MIR3613 RPL7AP8 EFNA1 TNNI2 ENSG00000254271 ENSG00000259060 CCDC50 VAX2 PPP1R37 ANKRD9 ENDOU
TRIM13 MIR433 TLR1 HM13-IT1 LUC7L3 BCRP2 LYPD6B AL592464.2 AP003555.1 SNRPA1-DT AC006205.1 CASZ1 UQCC3 MIR1470 H3C13 ENSG00000261793 DDX55 TBC1D2 UPK1B GGA3 AC104123.1 TMEM40 ENSG00000283023 CYTH4 ENSG00000262920
CHPF2 PIGR IPO9 SYT1 KAT14 ENSG00000279610 G6PC1 PANK4 ENSG00000223398 METTL4 TTC41P SOX11 AC012676.1 NIBAN2 CDK5RAP1 Z82185.1 ZBTB26 SIMC1 ENSG00000227702 OSTM1 RNU1-103P ENSG00000229106 DNAJA4-DT MIS18BP1 LOC389602
RMI1 NETO1 ENSG00000261514 AC004597.1 ENSG00000274605 LOC102724023 TMEM260 LMNB2 ENSG00000277427 HP1BP3 SGO2 RIOX2 YOD1 ENSG00000232873 TTPA NLRC4 OASL2P RBMXL1 GPRIN2 TPMT FGD5P1 AP1AR MIR5787 CSGALNACT2 NUDT14
RIMS1 LGI2 LINC01460 ASZ1 TSPAN31 SLC25A12 CC2D2B ENSG00000281273 BMP7 FAM131C ENSG00000227486 ENSG00000260082 SH3KBP1 ENSG00000230641 GMFB POLR1H SLC22A5 PRRT3-AS1 PDXP MT-RNR1 VIPR1 LOC100287014 BEST1 RPS2P46 GDPD4
LIPT2-AS1 AC074032.1 MYL11 ENSG00000225774 APC ANO10 MYT1L AP000894.4 LOC101926964 PREX2 AC004828.1 NCKAP5 LOC105372295 DYNLL2 LOC112268411 AL138808.1 HNF4A TTLL1 KAT2A SDAD1 RNASEK LAT2 AC010280.1 AC134349.1 GABBR1
ENSG00000260782 NT5C2 U2AF2 IPPK TAF8 ALDH1A2 SLC4A1 UBIAD1 AL392046.1 ENSG00000227398 LRRC32 NME1 RPL23A ZBED5-AS1 IGF2BP3 NOAZFP HYCC1 GTF2H5 LINC01290 GRHL2 ZNF668 CHL1-AS1 SDC2 CREG2 AC121338.2
ENSG00000239881 UBA52 ACOT9 ENSG00000198948 NUSAP1 ENSG00000259717 PRELID3A LOC101928782 ARF1 GRID1 ENSG00000233243 EP400P1 CCL4 WDR72 LINC01503 ENSG00000256540 SCML1 AC004528.1 PXN-AS1 BRD2 CMTM5 ENSG00000268870 MBLAC2 GOLGA3 TOX2
DOT1L IFT52 ENSG00000273155 ENSG00000204529 MCRIP2 VWA2 CAMK2B LRRC3B ZNF587B NUDT6 ZNF251 UST AC011005.4 HSD17B1-AS1 COG1 FAM184A LINC02259 SETD1A ENSG00000237276 H3C6 RPS5 ZNF670-ZNF695 BNC2-AS1 ENSG00000233255 ATP11B
ENSG00000261553 GTF3C2 SKIDA1 ENSG00000231793 JOSD1 AC016168.1 KLHL8 COL4A2 CADM4 TLL1 C11orf91 ENSG00000196826 LRAT FRMD6-AS1 LST1 CDK10 ENSG00000244167 ENSG00000280893 ENSG00000227685 OTOG LRRC57 DEPDC4 RERE SLC1A4 DNAJC4
RASIP1 POLDIP2 SAPCD1 RPL4P6 ACTR3 RAB6C ENSG00000228709 DIO3 MMD2 AL365436.2 DPP9 WHSC1L2P MCC CASP9 PPP4R3B-DT ENSG00000267153 LMBRD1 GALNT14 ZNF224 AP000424.2 LSM14A RUFY1 LINC01885 ENSG00000234636 FAM174A
RTN4RL1-AS1 AL589739.1 MIR4425 B3GAT1-DT ENSG00000238287 ALDH7A1 HPGD LGR4-AS1 CHRM1-AS1 SLCO1B3 GRTP1 ENSG00000240790 AL360268.2 SLC39A3 LRP1 ZNF862 UBQLN1-AS1 ENSG00000269458 LINC02577 GIMAP7 AC078852.2 ENSG00000276690 LOC101928008 RHBDL1 AC010776.2
AFF3 AC104417.2 SYCN ENSG00000261779 ENSG00000260908 BX322234.2 KRT8P50 TNXB PSEN2 NR1D2 LOC105371773 ENSG00000229259 PLXND1 AC091133.3 AC005586.2 RNA5-8SP2 AC138230.1 CASTOR1 ENSG00000231920 PRR7 BCDIN3D-AS1 VIM-AS1 ZYG11B LINC01973 GTF2B
AURKAIP1 TMCC3 ENSG00000215367 SNHG5 ACTN1 KLHDC7B DTD1 ZNF174 PSMB9 LITAFD KHDC4 TANC2 GOLGA8G PSMC4 TMEM109-DT RAB3C ULK4 REM2 AL713866.1 PRKG2-AS1 KCNN1 LINC02517 DYM-AS1 RSPH10B2 GLT1D1
PTP4A2 CLYBL SPON2 PYURF ENSG00000255286 NSRP1 WDR81 TAGLN3 SLC13A5 CPNE1 CCND2 ENSG00000255193 CSNK1G3 IL20RA ENSG00000249013 PRMT7 TRPC2 TTF2 MME SIM1 RTEL1-TNFRSF6B ZNF789 EPSTI1 GPR26 SLC2A2
ENSG00000258504 AC022400.4 ALG10B SAMD12 LOC401442 PRKAR1B-AS1 TDRD5 CSGALNACT1 AC011840.3 FBLN2 VCPKMT MAGI1-IT1 SLC1A2-AS2 HAPLN2 EPHA7 SNX27 TMEM68 SIRAL1 LIPT1 SLC30A5 RN7SL108P KILH CCDC33-AS1 STXBP3 TNS1-AS1
HSD52 LINC02028 RNF157-AS1 OPRM1 AC007250.1 NDUFB7 GOLGA8B AC024267.6 ZNF687 TNKS AP003396.3 MIR6769B ZFTRAF1 LOC107984918 MTMR3 FAF1 STPG2 SYNE2 COA8 LINC02965 STIM1-AS1 HAUS1 YAE1 OSBPL6 SMPD1
AC097065.2 LOC124900193 RNU5A-8P YWHAE SNX19 PSMD14 UBE2T TMEM220-AS1 DNAI1 UNC93B5 IST1 AKAP2 LNCPRESS1 BARX2 SARNP ENSG00000267348 TMPRSS3 SNF8 ENSG00000227644 TMEM62 ADGRB1 VWF ENSG00000280177 TNS2 CHST13
CUX1 POLR2H TEDC2-AS1 PNKP ENSG00000276670 Metazoa_SRP ALKBH7 AC092755.1 ITGB7 MYL3 UBE2I ENSG00000236278 AC010336.2 CPS1 RNU6-1084P GPANK1 ENSG00000146147 MIR3619 ZNF600 RNA5SP359 DMBX1 AC026803.1 COMMD7 TTC1 ENSG00000214826
PDHB RNY1P1 ZSWIM8 SLC25A5P5 EPB42 LOC390332 AC002128.2 ENSG00000203706 HOTAIRM1 ENSG00000259799 CXXC4 SRSF8CP SSTR2 SUPT6H LOC124902860 FBXO31 GIMAP2 MRPL10 WDR49 APOBEC3G PASD1 SLC40A1 BCRP8 KCTD21-AS1 ENSG00000233383
FAM169BP ZYG11A ENSG00000281159 MPP7 AL691482.3 LINC02265 DMD FERMT1 EXOSC8 CALHM2 RPL37A GAB4 MYL12B AIF1L HELZ2 LOC100288172 USP6NL-AS1 FAM153CP ZNF37BP AC010997.3 TRIM24 ADAMTS7P3 PPTC7 AL117332.1 ST6GALNAC6-1
ENSG00000234647 TMPRSS4 ZNF841 AC010980.1 LINC01954 CNTFR-AS1 RBSN ZNF667 TRADD LSM10 PFDN6 ENSG00000226944 GSK3A ENSG00000197099 FADS2 LINC02321 ENSG00000280904 MEIS3 CLDN4 ENSG00000215110 MOK AC004233.3 ENSG00000271022 EIF4E ADAMTSL2
LIPH ATG14 AC005828.4 MIR200B KPNA2 LOC102723834 ANKRD11-AS2 MAP2K2 ARFGEF3 DBR1 ENTPD8 ENSG00000228144 CENPVL3 ENSG00000227925 AC244517.11 ZNF738 HGSNAT PAIP2 MIR6776 CYP2C9 SAP30L-AS1 AC004528.2 CFAP43 SLC25A47 ADAM32
MITD1 SYBU CLCN7 VDR CPLX1 LINC01625 MMACHC CIMIP5 PSMB4 MIR6891 LINC01016 ZMAT4 ZNF710-AS1 THEM6 TRIML2 ENSG00000243304 ZNF221 UQCR10 ENSG00000215477 GNG8 AL592494.2 ZBTB48 AC092295.1 MXD1 BCL2L11
RNU6-215P DMPK ENSG00000213036 C19orf12 LINC01647 CCDC68 ENSG00000228700 SNORA13 RGL2 ENSG00000281741 ANKDD1A ENSG00000231154 DISP1 AL161669.1 PACSIN1 JAK2 AC006238.1 AP001652.1 ZNF763 ZNF684 LTB SLC5A7 CCL20 TRAF3IP2-AS1 FIGLA
CAND2 PLA2G4A ZNF428 BARHL2 AP001160.3 PHF5A CERKL PSENEN MYH7B ENSG00000266913 ABHD14A-ACY1 MIR4251 MISFA SSBL5P ZNF473CR ENSG00000186184 H2BC13 TRPM7 CEP192 MATN1-AS1 ZNF726 HCFC2 ENSG00000241456 TMC5 ARPC1A
ENSG00000256276 LINC01497 AC005779.1 LINC01201 SLC13A4 OLFML2A MT-CO1 SNORD95 SH3RF2 FLOT1 AL353803.4 MLH3 PMEL HNRNPA2B1 MIR4673 ENSG00000215156 AC009041.4 PCP4 MIR4681 ENSG00000234568 MIR1207 MEST UPP2 AL031709.1 PPP1R14A
ZFC3H1 RPL31P24 LOC102724323 ATP2A1 DNAJC11 DOK5 ANKRD36C ZNF76 LCMT1-AS1 LYPD6 ARB2A TM4SF4 ZNF615 SEMA5A BTRC ZNF396 TRIM7 MPDU1-AS1 AC109597.2 AQP7 POMC ENSG00000278144 UPRT DUS2 COL4A3
ENSG00000226020 ZGRF1 VMAC KRTAP5-7 TAF4 NEUROG2-AS1 ENSG00000237990 LINC01003 ENSG00000236957 LINC01870 LOC100421775 NBPF25P AC079790.1 TMEM132D-AS1 KCNAB2 ENSG00000267336 RBM33-DT SPINK2 DHRS13 FLYWCH1 LINC01134 MIR6750 LARP7 RTL10 TENT4B
PROX1 ENSG00000279881 SEC23A DMXL1 PDE4C FP325332.1 ADGRG7 MIR6874 STAM2 ENSG00000267452 ENSG00000213032 TPRKB SOWAHA SCAMP2 ABAT ENSG00000269476 CEP350 FOXF2 LINC02268 IQCE GNB1L MIR4281 TIMM10 CD2BP2 METTL21A
ARFIP1 ENSG00000253320 NRG3 BLVRA TMEM92 MAPKAPK5 LRIT3 AC022784.3 ENSG00000266149 IL17RA EIF3A LINC02684 NFU1 AL162497.1 ENSG00000267750 ZNF436 SERPINA10 KLHL28 RPS26 ENSG00000260285 AL451085.1 AC111170.1 AL160004.1 TMEM107 ENSG00000223734
VLDLR-AS1 ZIC4 PITX1-AS1 LRRC51 GPRACR XNDC1N SKAP1 KIAA1958 TAB2 CHERP KCTD1 TXNDC11 SUGT1-DT ENSG00000205971 AL161668.4 AC083841.3 AP001198.2 KLK3 ENSG00000225014 BCAT2 NQO1-DT IFT81 RNU1-47P UBLCP1 ZNG1E
ENSG00000268049 LINC01635 SRPX2 FGF22 FAM241A FGF13 LIX1L-AS1 AGK MCIDAS AL022328.1 GABRQ MAPK9-DT GREM1-AS1 NALCN XPC TAPT1 FBXW9 STX11 AL136368.1 VPS13D COL2A1 ENSG00000226314 ENSG00000215790 C17orf107 PI4K2A
ENSG00000280097 MPL SAP30L ENSG00000264444 RNF135 SERTAD3-AS1 CCDC74BP1 RNU5E-6P KHDRBS1 ENSG00000259557 PPRC1 NCEH1 AC073517.1 AL358613.2 PIAS2 WWP1-AS1 STPG4 SAT2 SWT1 ZNF606 NDUFV1-DT EHBP1 NPPC TMEM135 MYO1G
FAM86C1P MON1B ELOVL7 PEX14 MFN1 POLE IGHD6-6 DLL1 TTC19 BRD1 MCTS1 AL137246.2 ENSG00000272154 PDXDC2P-NPIPB14P LOC102724877 ENSG00000282199 SNX9 WNT2 PRELID3BP5 FUT8 NNAT GLP2R RPS23P5 LOC105375781 RNU6-481P
ENSG00000186448 PCBP4 AC091965.1 ENSG00000260395 ENSG00000228639 ENSG00000213228 AZU1 KRT36 PSMA1 SFXN5 ENSG00000250244 GLB1L2 SCO1 TADA2B SNRPG SHISA2 GARRE1 PKMYT1 PRDM2 U47924.2 WDR7-OT1 MT1E SORL1-AS1 AL021391.1 ENSG00000268784
AC007922.3 LINC01164 ENSG00000224418 NFATC3 MR1 GRTP1-AS1 ZNF532 HSPD1 FBXL4 EIF4E3 MIR3154 ENSG00000250082 MIR6508 EIF4G3 NDUFA7 SMC2 TDRP SRM ENSG00000255198 ENSG00000280040 RN7SL68P CCDC61 ENSG00000253379 PARM1 OPA1
TMEM106A POU2AF3 TMEM232 ADPGK-AS1 P2RY4 MICA GUCY1B1 LYSMD4 MAP2K1 CENPW SVIL RPGRIP1L ENSG00000228506 STEAP3 MIR5003 PDXDC1 MFSD12 TTLL7 FEZF1-AS1 RNU1-6P SAP130 MAD2L1 RNU6-230P NACC2 LINC01342
POFUT4 ENSG00000228703 GPR82 NT5C1B ENSG00000233352 ABCA7 NUP188 TAF5L IRAG1 AC026691.1 CSNK1A1P1 FHIP2B TM4SF18-AS1 RNF43 AC104664.1 CIBAR2 PIM2 AC068418.2 ZNF501 SH3BP5L LACTB2 ENSG00000250061 ST20-MTHFS MYO1A RRAGC-DT
CPT1A AL732314.4 YIPF2 PRKX SEMA6B TAS2R62P POLD3 AIMP2 CHGB GRSF1 LINC01572 MIR3976HG ENSG00000255760 KNCN SLC66A1 ZNF589 NOL9 RANBP2 AC008703.1 BCAR3 LIME1 TMEM45A ZIC5 HPD TDRG1
REST MT-CYB ENSG00000180385 ABCC3 AC027449.1 ENSG00000230201 OMA1 AF067845.5 ABCA2 DIO1 AKAP5 ANKRD49 HOXD10 VILL ENSG00000243766 ENSG00000212127 THAP3 CXCL14 AC099786.3 N4BP1 PLPP3 GJB5 ENSG00000237268 ENSG00000234402 CCDC172
ZNF701 VPS37D ENSG00000225347 Z83851.2 CMC4 AC005523.1 UTRN CHST15 DCLK3 AC011466.3 UIMC1 ASB18 SPNS1 MPV17L C4BPB EGOT CYP4F36P RGS9 GC LPP AC244250.1 WIPF3 PCDHGC4 ENSG00000259475 ZNF730
FAM3D ZNF783 ENSG00000125514 ENSG00000225360 CCDC62 ENSG00000224851 PARLP1 SPOPL DEFB1 BICC1 PREPL ZDHHC9 CFAP141 MIR4497 C1QTNF12 ENSG00000225976 SELENOF ENSG00000268823 EIF4EBP3 PRRG1 AMER1 GLIS3 SEMA4C FGF17 B4GALT3
FERRY3 MRPS33 C1QA MIR1229 NCAPD2 SLC46A1 ZNF470 DAB1 LOC105377134 PRLH H4C16 RPL10P2 HDAC10 ITIH3 SH3YL1 UROD FGD2 LOC100288097 CAPN3 RPL6P30 UFC1 ATAD2B MMP24OS FOXN3 SH2D7
ENSG00000278872 RRN3P3 AL445471.2 MAIP1 DARS1-AS1 TTC29 TST TBC1D20 ASB13 LOC101928295 ENSG00000282718 NT5C3AP1 FTCDNL1 RPS15AP37 CAMTA2 IMPA1 KATNAL1 AL078645.1 ENSG00000245768 TMEM219 DPH6-DT PHLPP2 PCED1A LOC110467523 LINC01354
SULT1B1 TMEM176A NRL ABTB3 AL662844.3 TOP3A ENSG00000243044 PPIL2 EVPL ENSG00000283430 EEDP1 RAB3IL1 ENSG00000271741 NEUROD4 FOXN2 AC037459.3 MAP4K2 SDHAF3 Vault-3 SDC4 ENSG00000198106 ENSG00000283233 ACTMAP CYB5R1 PLD1
ITGB6 MIR302C APOC1 AL031665.2 PMVK ENSG00000217950 COXFA4 ADAP2 LINC01549 PACS2 GXYLT2 LINC02870 PVALEF ZNF486 ENSG00000237580 GSTM3 NAA15 HLA-DMA ZDHHC5 CAV1 NDC1 MAEL SAPCD2P2 EFCAB7 DBN1
PLA2G2D PNPLA1 RNA5SP284 AGAP2-AS1 KBTBD8 MRPL20-AS1 GCNT2 RAP2CP1 RAMP2-AS1 IL1B ENSG00000184220 KRT87P SAMD14 MESD OSTC CAPSL AF129408.1 RWDD2A AC242988.1 P3R3URF AC012560.1 SLC35G2 BDP1 ENSG00000272259 SPMIP6
LIMA1 CKAP2 XPO5 TGILR NME2 ENSG00000218868 KRT8P45 ENSG00000231841 H2AZ2 LINC01480 NCBP2 EFCAB13 VCF2 AC010542.5 ENSG00000259592 GNAS ENSG00000235944 ENSG00000255933 LOC101929305 TAB3 NFATC1 SNORD35B ITFG2-AS1 MIR193A SLC22A8
BOLL TTBK2 ENSG00000119660 SLC26A2 GSTM4 APH1A OR2F1 HOGA1 CCER1 BMAL1 AMZ2P1 LPIN2 CPQ CD38 DCDC1 AC008764.7 LNP1 TAF10 ENSG00000258665 RESP18 VRTN TMEM161B-DT TXNL1 ABLIM2 WDFY1
CCDC8 ZNF225-AS1 AC087518.1 FEV AC026401.1 ENSG00000244560 LINC00841 TREML2 CGAS DEDD2 ENSG00000238045 ZNF621 IRX4-DT LOC100129554 CCDC85A GALNT1 BCAM ENSG00000260213 COL4A1 PRKACB UBE2C CUTALP LOC100422528 S1PR3 CXCL2
MYOM3 TNFAIP2 AZGP1P2 COPS3 RASA1 LINC00528 RAB1B LDB1 ENSG00000229694 ADNP-AS1 ENSG00000274468 GNG3 SLC22A9 GABBR2 ITGA9-AS1 DTX3 PLEK STARD4 TOMM20 SLFN13 CDR2 COPE LUZP2 ENSG00000255568 MTTP
AP000777.1 CEACAM22P ENSG00000254966 LINC02487 ENSG00000224505 AUH DUSP10 SUGCT NRSN2 MIR429 ENSG00000231743 MFF ABCA5 TNFSF13B FFAR1 SERINC2 PGS1 CDH24 ENSG00000232185 MYD88 WASHC2C NCKAP5-AS2 IGKV4-1 MON2-AS1 TTC39C-AS1
GATA3 LINC02331 DYNC1LI2-DT PRKCZ-AS1 LINC02875 ENSG00000267299 ZRANB3 PTX3 MEA1 ZSCAN9 MRPL53 ENSG00000232789 GTF3C3 ABCG2 MIRLET7E MAL2 ENSG00000274225 ZNF202 KCNN4 SLC12A8 EIF2AK3-DT AC004854.2 MIR181A2HG ALX4 ENSG00000254483
LLGL1 ENSG00000279063 CCNL2 TARS2 AC004771.2 ENSG00000261084 SLC37A4 TPI1P2 MIR602 RAB32 LINC00628 MTND4LP11 GTPBP3 CLASP2 ENSG00000116957 MOGAT1 ZNF622 RSPRY1 STK17B OTULINL AL360181.1 ELMO3 TCFL5 ADD2 DENND4B
RPS27L UCKL1 ENSG00000233028 DMRT2 EOLA1 PTGES3L ENSG00000237499 RPSAP52 AC121247.1 BEAN1 WBP2NL MIR4487 TAX1BP1-AS1 ENSG00000231585 YPEL3 RABGEF1P1 AFP AL121929.1 ENSG00000236698 ENSG00000259080 POMT1 RAB15 ADH1A RPS14P1 PHF19
ENSG00000244556 ENSG00000236527 TOMM5 PRPF4 BLTP1 SH3BP5 AC004847.1 FMR1 SEC14L3 ENSG00000240180 EPM2A-DT AC055716.3 ENSG00000259363 ZNF281 ENSG00000228146 AC017083.1 LINC00665 EDN1 WBP11 TRMT11 VGLL3 ENSG00000256591 PATL1-DT TMEM200B ANKRD13A
MIR6165 FOXN4 DNAJC5 ENSG00000281937 ENSG00000229758 CARM1 ENSG00000230098 ENSG00000224713 MAF1 NUDT2 AC006460.1 UBR3 ENSG00000283590 SACS-AS1 ASMER1 C1orf21 PANK1-AS1 A2M-AS1 PLA2G15 ZNG1A SLC49A3 BEX5 ENSG00000257228 CYSTM1 TECTB
KRABD4 AC133919.1 HOXA10-HOXA9 AL359258.2 PRPF18 ENSG00000237590 SRRD ENSG00000261614 NKX6-3 HIVEP1 AL513211.1 ENSG00000235361 HSF2 SSTR3 DYSF CPSF2 AC084864.1 AC005379.1 C2orf76 ENSG00000261202 AP000936.1 ENSG00000260608 ENSG00000256566 EGFL6 ENSG00000231188
FBXO17 AC020910.5 AC006449.1 AL139424.1 INS YIPF7 CCDC194 ROBO3 TNFRSF1A ARHGAP11B-DT ENSG00000249360 WDR47 CCT4 ENSG00000173366 FBXW7 PHYHD1 ENSG00000256951 H2AC8 SOCS3-DT ARID4A TOP3B FCMR RPL7P30 ENSG00000251164 PGM2
ENSG00000263219 CARTPT CDH18-AS1 ENSG00000230530 GALNT4 SMPD4P1 TMBIM4 GGT7 ENSG00000270385 ENSG00000257252 ZNF391 NR5A2 CD109-AS1 SHROOM2 COLCA1 AC091820.2 PHKA2 ENSG00000231167 RRP7BP IGLV2-23 TDRD6-AS1 MAT2B CAV3 UBR1 TMPO-AS1
ENSG00000251569 LOC100652758 ZC3H3 AQP2 GPRASP1 TNFRSF11B SLC28A2 ENSG00000234476 IGHV1-24 RNA5SP76 MBLAC1 SRSF5 ENSG00000187695 FSCN2 MCM4 LRRC10B LINC02731 SRGAP3 TMPRSS11E ENSG00000269968 ENTREP3 ENSG00000261811 VOPP1 AC061975.4 SSR2
GPR68 DNAH14 AC009269.3 AIFM1 SELENOOLP CLSTN2 FIP1L1 ENSG00000269755 FLJ33534 CASP2 AC010422.2 ANKRD65 RPS2P33 RAD51-AS1 MIR30C1 AC022167.2 RECQL4 AC061709.2 DPY30 CCNJ MASP2 OPRL1 TAX1BP1 CTBP1-DT RIC8A
COIL ENSG00000184414 WIPF2 SLC12A7 AQP9 ENSG00000257800 AC079907.1 NOMO1 FAM50B NECAB1 METTL27 L3MBTL3 LINC02193 LOC124903931 AL451007.2 RGPD8 ENSG00000267227 LOC100132857 SAAL1 DNPH1 AMPH AC073957.2 GET3 SOBP GTPBP1
RBM3 TUBB6 ENSG00000258790 ENSG00000267852 SDHAP1 ENSG00000283403 SEPTIN7P11 SLC23A2 PITPNA-AS1 AC091173.1 ENSG00000158169 LOC100996437 BCAP31 C16orf86 ENSG00000231916 MMP14 MPPED2 ZCCHC8 THUMPD2 DNAH6 AC010761.5 ENSG00000232799 CLPP MIR1224 SORT1
LGMN ENSG00000277867 CORO2A ENSG00000145075 REP15 FLVCR2 ENSG00000266950 ATP6V1C1 TMEM229A AL080248.1 SNORD48 RN7SL688P ARL13B IMPDH1 CATSPERB WFDC2 SPTLC3 ZDHHC8 LINC01524 RPL36AP21 CLASP1 RNF6 LAMTOR5-AS1 ANO8 ENSG00000243491
